# sertindole

Organism: Homo sapiens
Source: Harmonizome dataset Guide to Pharmacology Chemical Ligands of Receptors
Set type: ligand (chemical)
Association: receptor-ligand (chemical) associations by expert curation
Measurement: association by literature curation

Genes (8):
- HRH1 (histamine receptor H1)
- HTR1A (5-hydroxytryptamine receptor 1A)
- HTR1B (5-hydroxytryptamine receptor 1B)
- HTR1D (5-hydroxytryptamine receptor 1D)
- HTR1E (5-hydroxytryptamine receptor 1E)
- HTR1F (5-hydroxytryptamine receptor 1F)
- HTR2A (5-hydroxytryptamine receptor 2A)
- HTR2C (5-hydroxytryptamine receptor 2C)

Link: http://www.guidetopharmacology.org/GRAC/LigandDisplayForward?ligandId=98
